Organism: Caenorhabditis elegans
Source: WormEnrichr library GO Biological Process AutoRIF
Set type: genes linked to the term through PubMed papers that mention both

Genes (9):
gld-1, rog-1, let-60, F15E6.3, puf-5, puf-3, ccf-1, gld-2, mpk-1

Gene set: positive regulation of oogenesis (GO:1905881)
